Organism: Homo sapiens
Source: ChEA3 tissue library, lymphatic
Content: genes co-expressed with the factor in samples of this tissue

Co-expressed genes (300):
AMY2B, TMEM168, ALG13, ZMAT1, RP11-147I3.1, RBM26, ZMYM6, ZNF558, ARGLU1, PABIR2, ZBED5, OGA, RP4-635E18.9, FMR1, CCT6A3P, LUC7L3, GOLGA6L9, KHDC4, OTUD3, SENP6, SRSF11, TARBP1, ATP8A1, DMTF1, CTC-493P15.2,
SH3YL1, AHSA2P, ABCA5, BRD7, MYSM1, ZNF789, CEPT1, CH507-9B2.9, PAXBP1, CEP95, IFT80, ZC3H7A, CCNT2, ANKLE2, FNBP4, PHF11, POLI, TIA1, RBM6, ZNF84, THOC1, FBXO11, VN1R85P, RP11-488L18.4, FAM9C,
RSRP1, FLVCR1, TMEM167B, HAUS3, RP11-437B10.1, ZNF600, BBIP1, CREBZF, C6orf163, ZNF266, RP11-163E9.2, ZNF781, C2CD5, RP4-673D20.3, CLK1, GABBR1, PTBP2, MYEF2, FAM193B, EIF2B5, OFD1, FGF8, CRYGS, CARF, RIC3,
PPP4R3A, ZNF224, AC110615.1, ZNF700, UNK, MSANTD2, TRIM52, ODF2L, PRPF39, RRN3P1, NKTR, SCN11A, SIRAL2, SLC25A36, KCTD18, REV1, SPINK8, RP11-96K14.1, IRAK4, CLEC18A, CLK4, ALOX12P1, NOXO1, RPH3A, COG3,
GPCPD1, RBAK, TRPM6, DCAF4L1, RHOT1, VCPKMT, NPY1R, RPL3L, MREG, PRP4K, NR2C1, GRIN3A, RP4-798A17.5, PPWD1, MPPE1, AL590235.1, GRM6, DPY19L2, HTR3B, KCNA6, C11orf87, ZFP69B, L1TD1, IGSF9B, NME8,
RPL21P119, PCMTD2, PNISR, LRRC39, FAM111A, SLITRK2, ALDH7A1P3, RBBP6, CEP120, AC245015.1, MTX3, MARCHF9, ZFP2, OR5G5P, OR11H7, PHF10, PEX1, ANAPC4, WTAP, CCDC39, ZBTB40, SUCO, RELCH, WDR26, KIF5C,
SLFN14, OCLM, NPHP3, EXOC1, SMPDL3A, RPL7P25, GOSR1, OGT, ZNF559, AC013439.4, DCT, CD84, TRAV5, TTC39B, RP11-564A8.8, PPP1R21, ZFC3H1, MSL1, AC074141.3, UHRF2, ZNF599, ZNF780B, ORMDL1, CELF4, YTHDC1,
POLG2, SLC25A27, ZNF37BP, KCNC4, CEP126, ZSCAN18, LUZP6, CTD-3141N22.1, ZRANB2, RP11-1016B18.1, GKAP1, DEFA1, GCFC2, VILL, ZNG1F, MS4A3, KIAA0753, LHX4, LUC7L, POGZ, CTA-246H3.11, ZNF667, TUBE1, RP11-725G5.3, RP11-65J3.6,
SF3B1, TTC14, DPRXP6, HNRNPA1P68, CCDC14, ATOSA, ZNF549, NSRP1P1, RP11-652G5.2, WDR59, AVIL, ZNF548, CGGBP1, MS4A5, OR8S21P, HSF5, GSAP, ZNF263, ACRBP, CSN1S1, SLC25A14, TMEM91, ZNF37CP, BRICD5, OLAH,
FBXL16, STK33, RXRB, IGSF11, CARINH, RP1-272E8.1, RPL39P18, CCNL2, LCTL, ZDHHC21, GVINP2, RBM39, RP11-732A19.1, ZNF676, TPH1, CBFA2T2, TSSK3, RPL31P3, SERPINB7, DEFT1P, DNAJC27, PNN, MYO3B, ZPBP2, CTD-3105H18.4,
HTRA4, SRSF6, AC008746.5, FGF17, CELA1, AADACL4, MSH4, FNTA, GRK7, FBXO9, ASB14, KMT5B, ERCC5, ZNF439, MON2, EDRF1, ZNF365, MSL3, RP11-458I4.2, KRR1P1, KISS1R, PIAS2, MKRN1, RP3-395C13.1, SEPTIN14,
BEND5, PUM2, LRRC10, KIF19, INTS6L, UBP1, HNRNPH1, RP3-418A9.3, ACADL, MEF2A, DNAI4, CCT6A2P, FAM76A, TRIM45, RPGRIP1, RADX, BTAF1, NAA16, RP11-809H16.3, ZNF766, REPS1, C3orf62, PCDHGB6, NDUFA5P6, ADCY10P1

Transcription factor: ZNF83 (zinc finger protein 83)
